# congenital muscular dystrophy with cataracts and intellectual disability

Organism: Drosophila melanogaster
Source: Alliance of Genome Resources disease annotations
Evidence codes: IEA electronic annotation

A congenital muscular dystrophy characterized by onset of progressive muscle weakness in early childhood with autosomal recessive inheritance that has material basis in homozygous or compound heterozygous mutation in the INPP5K gene (607875) on chromosome 17p13.

Associated genes (2):
- CG6805 (uncharacterized protein): implicated via orthology, IEA based on INPP5K (Hsa), inpp5ka (Dre)
- CG9784 (uncharacterized protein): implicated via orthology, IEA based on INPP5K (Hsa), inpp5ka (Dre)

Identifier: DOID:0080197
Synonyms: congenital muscular dystrophy with cataracts and impaired intellectual development; MDCCAID
Parent terms: is a congenital muscular dystrophy; is a autosomal recessive disease; is a intellectual disability; is a limb-girdle muscular dystrophy; is a cataract
